GO term: phagocytosis, engulfment
Species: Mus musculus
Database: Gene Ontology annotations
Description: The internalization of bacteria, immune complexes and other particulate matter or of an apoptotic cell by phagocytosis, including the membrane and cytoskeletal processes required, which involves one of three mechanisms: zippering of pseudopods around a target via repeated receptor-ligand interactions, sinking of the target directly into plasma membrane of the phagocytosing cell, or induced uptake via an enhanced membrane ruffling of the phagocytosing cell similar to macropinocytosis.
Identifier: GO:0006911
Parent terms: is a plasma membrane invagination; part of phagocytosis
Child terms with annotated genes: engulfment of apoptotic cell (9)
Aspect: biological process
Evidence codes: IBA biological aspect of ancestor; IDA direct assay; IEA electronic annotation; IGI genetic interaction; IMP mutant phenotype; ISO sequence orthology; ISS sequence or structural similarity

Genes annotated directly (35):
- Arhgap25 (Rho GTPase activating protein 25): involved in, ISS; IBA; IEA; ISO
- Clcn3 (chloride channel, voltage-sensitive 3): acts upstream of or within, IMP (occurs in granulocyte) PMID:16522634
- Myh9 (myosin, heavy polypeptide 9, non-muscle): involved in, IMP (has input collagen type I trimer) PMID:23325791
- Fcer1g (Fc receptor, IgE, high affinity I, gamma polypeptide): acts upstream of or within, IMP PMID:11237803; IMP PMID:11901193; IMP PMID:11911823
- Arhgap12 (Rho GTPase activating protein 12): involved in, ISS; ISO
- Ighg3 (Immunoglobulin heavy constant gamma 3): acts upstream of or within, IDA PMID:11901193; IDA PMID:11911823; IDA PMID:9551950
- Clcn2 (chloride channel, voltage-sensitive 2): involved in, IEA; ISO
- Fcgr3 (Fc receptor, IgG, low affinity III): acts upstream of or within, IMP PMID:8769481; IMP PMID:9743367; IMP PMID:9834201
- Treml4 (triggering receptor expressed on myeloid cells-like 4): acts upstream of or within, IDA PMID:19155473
- Trem2 (triggering receptor expressed on myeloid cells 2): acts upstream of or within, IDA PMID:19155473 | involved in, IMP PMID:24990881
- Itgam (integrin alpha M): involved in, IMP (has input amyloid-beta complex; has input App; occurs in microglial cell; part of amyloid-beta clearance; has input amyloid-beta complex) PMID:20199584; IMP (has input amyloid-beta complex; occurs in microglial cell; part of amyloid-beta clearance; has input ComplexPortal:CPX-1139) PMID:22438044; IMP (occurs in microglial cell; part of complement receptor mediated signaling pathway; occurs in dorsal lateral geniculate nucleus; occurs in post-embryonic organism) PMID:22632727
- Fcgr1 (Fc receptor, IgG, high affinity I): acts upstream of or within, IMP PMID:11911823; IMP PMID:11911824; IMP PMID:9551950 | involved in, IEA
- Ighg (Immunoglobulin heavy chain (gamma polypeptide)): involved in, IEA
- Msr1 (macrophage scavenger receptor 1): involved in, IGI with C3, UniProtKB:P05555 (has input amyloid-beta complex; occurs in microglial cell; part of amyloid-beta clearance; has input ComplexPortal:CPX-1139) PMID:22438044
- Itgb2 (integrin beta 2): involved in, IMP (has input amyloid-beta complex; has input App; occurs in microglial cell; part of amyloid-beta clearance; has input amyloid-beta complex) PMID:20199584
- Gulp1 (GULP, engulfment adaptor PTB domain containing 1): acts upstream of or within, ISO PMID:11729193
- Fcgr2b (Fc receptor, IgG, low affinity IIb): acts upstream of or within, IDA PMID:8769481
- Vamp7 (vesicle-associated membrane protein 7): involved in, IBA; ISO; ISS PMID:15133481
- Mfge8 (milk fat globule EGF and factor V/VIII domain containing): acts upstream of or within, IDA PMID:12000961
- Ighg2b (immunoglobulin heavy constant gamma 2B): acts upstream of or within, IDA PMID:11901193; IDA PMID:11911824; IDA PMID:8769481; IDA PMID:9743367 | involved in, IEA
- Marco (macrophage receptor with collagenous structure): involved in, ISO; IEA
- Cdc42 (cell division cycle 42): involved in, ISS; IEA; ISO
- Rac1 (Rac family small GTPase 1): involved in, IMP PMID:10934045
- Gsn (gelsolin): involved in, IMP (has input collagen type I trimer) PMID:23325791
- Ighg1 (immunoglobulin heavy constant gamma 1 (G1m marker)): acts upstream of or within, IDA PMID:11901193; IDA PMID:11911823; IDA PMID:11911824; IDA PMID:8769481; 3 more | involved in, IEA
- Havcr1 (hepatitis A virus cellular receptor 1): involved in, ISS; IBA; ISO
- Ighg2a (immunoglobulin heavy constant gamma 2A): acts upstream of or within, IDA PMID:11901193; IDA PMID:11911823; IDA PMID:11911824; IDA PMID:8769481; 2 more | involved in, IEA
- Abca1 (ATP-binding cassette, sub-family A member 1): acts upstream of or within, IMP (occurs in macrophage) PMID:10878804
- Sirpa (signal-regulatory protein alpha): acts upstream of or within, IDA PMID:14634079
- Sh3bp1 (SH3-domain binding protein 1): involved in, ISS; ISO
- Adgrb1 (adhesion G protein-coupled receptor B1): involved in, IMP PMID:26838550
- Ighg2c (immunoglobulin heavy constant gamma 2C): involved in, IEA
- Aif1 (allograft inflammatory factor 1): involved in, IMP PMID:10934045
- Elmo1 (engulfment and cell motility 1): involved in, IEA; ISO; ISS PMID:11595183
- Clec7a (C-type lectin domain family 7, member a): acts upstream of or within, IDA PMID:14707091

Genes annotated directly: involved in, IBA; ISO (4):
- Timd2 (T cell immunoglobulin and mucin domain containing 2)
- Timd5 (T cell immunoglobulin and mucin domain containing 5)
- Bin2 (bridging integrator 2)
- Timd6 (T cell immunoglobulin and mucin domain containing 6)

Complexes and other annotated entities (1):
- Integrin alphaM-beta2 complex: involved in, IMP (has input amyloid-beta complex; has input App; occurs in microglial cell; part of amyloid-beta clearance; has input amyloid-beta complex) PMID:20199584

Further genes annotated to more specific terms (7):
- Becn1 (beclin 1, autophagy related)
- Megf10 (multiple EGF-like-domains 10)
- Thbs1 (thrombospondin 1)
- Xkr4 (XK related 4)
- Xkr6 (XK related 6)
- Xkr7 (XK related 7)
- Xkr8 (XK related 8)
